# PD184081

Organism: Homo sapiens
Source: Probes & Drugs

Targets (5):
- CHRM1 (cholinergic receptor muscarinic 1): biochemical pActivity 6.14
- CHRM2 (cholinergic receptor muscarinic 2): biochemical pActivity 6.14
- CHRM3 (cholinergic receptor muscarinic 3): biochemical pActivity 6.14
- CHRM4 (cholinergic receptor muscarinic 4): biochemical pActivity 6.14
- CHRM5 (cholinergic receptor muscarinic 5): biochemical pActivity 6.14
